plant-type cell wall modification involved in multidimensional cell growth
Arabidopsis thaliana, Gene Ontology annotations

The series of events that occur during cell growth that result in chemical or structural changes to existing cell walls of the type composed chiefly of cellulose and pectin. An example of this is found in Arabidopsis thaliana.

Identifier: GO:0009831
Parent terms: is a plant-type cell wall modification; is a cell wall modification involved in multidimensional cell growth
Aspect: biological process
Evidence codes: IBA biological aspect of ancestor; IGI genetic interaction; IMP mutant phenotype; TAS traceable author statement

Genes annotated directly (8):
- AT1G48100 (Pectin lyase-like superfamily protein): acts upstream of or within, IMP PMID:28974550
- AT3G12977 (NAC (No Apical Meristem) domain transcriptional regulator superfamily protein): acts upstream of or within, IMP PMID:30419294
- EXPA1 (expansin A1): involved in, IGI with GASA6 PMID:26400990
- EXPA2 (expansin A2): acts upstream of or within, TAS PMID:7568110
- GASA6 (Gibberellin-regulated family protein): involved in, IGI with EXPA1 PMID:26400990
- KOB1 (elongation defective 1 protein / ELD1 protein): acts upstream of or within, IMP PMID:12215501 | involved in, IBA
- NAC025 (NAC domain containing protein 25): acts upstream of or within, IMP PMID:30419294
- XTH33 (xyloglucan:xyloglucosyl transferase 33): acts upstream of or within, IMP PMID:19154201 | involved in, IBA
